Organism: Homo sapiens
Source: DisGeNET, all sources
Class: Disease or Syndrome

Score 0.3 or more (3):
- COL2A1 (collagen type II alpha 1 chain)
- POMC (proopiomelanocortin)
- TRPV4 (transient receptor potential cation channel subfamily V member 4)

Score 0.1 to 0.3 (5):
A2M, HIF1A, LRP5, TFPI, MIA

Disease: Femur Head Necrosis
UMLS: C0015814
